Organism: Homo sapiens
Source: Enrichr library lncHUB lncRNA Co-Expression
Set type: genes whose expression correlates most with the named gene across public RNA-seq samples
Resource: https://amp.pharm.mssm.edu/lnchub/

Genes (100):
AGBL5, ALG3, ARHGEF19, ASTL, AVPR2, BANF1, BCL11A, BLACAT1, C19orf84, C1QTNF12, C20orf204, C2orf68, CAAP1, CATSPERH, CCDC116, CCDC166, CDC42EP2, CDY2A, CDY2B, CHRAC1, CLDN6, CLDN9, CYC1, FAM171A2, FBRSL1,
FBXL6, FCHO1, FGF18, FOXO6, FZD2, GIPC1, GLI4, GNB1L, H1-10, H2AX, HSF1, IER5L, IGF2BP3, KLK8, KRTCAP3, LEMD1, LPCAT4, LRRTM1, LY6E, LZTS3, MAF1, MEN1, MRGBP, MROH6, MRPL3,
MSGN1, MTMR11, NAXE, NCBP2AS2, NR2F6, NUDT14, NXT1, NYNRIN, OTUB1, PDCD6, PDE4C, POLR2H, PRICKLE3, PRMT2IP, PRR7, PRSS21, PUF60, RFXANK, RPL41, RTN4R, SAMD10, SARS2, SBK2, SCRIB, SH2D2A,
SHARPIN, SLC10A3, SLC29A2, SLC39A4, SLCO3A1, TARBP2, TAS2R16, THOC3, TIGD5, TMEM216, TNNI3, TOP1MT, TRIM77, TSNARE1, XXYLT1, YDJC, ZC3H3, ZFAT, ZFPL1, ZNF467, ZNF503, ZNF579, ZNRD2, ZNRF1, ZSWIM2

Gene list: LINC00051
